POU4F3
Homo sapiens, miEAA, miRTarBase mature

microRNAs (2):
hsa-miR-148b-3p, hsa-miR-26b-5p
